Organism: Homo sapiens
Source: Enrichr library Virus-Host PPI P-HIPSTer 2020
Set type: human proteins that interact, or are predicted to interact, with a virus or viral protein
Resource: http://phipster.org/

Genes (22):
- ATM (ATM serine/threonine kinase)
- BRCA1 (BRCA1 DNA repair associated)
- CLPB (ClpB family mitochondrial disaggregase)
- DNAH12 (dynein axonemal heavy chain 12)
- DNAH3 (dynein axonemal heavy chain 3)
- GRB2 (growth factor receptor bound protein 2)
- MCM7 (minichromosome maintenance complex component 7)
- MDN1 (midasin AAA ATPase 1)
- PSMC4 (proteasome 26S subunit, ATPase 4)
- SRC (SRC proto-oncogene, non-receptor tyrosine kinase)
- STAT1 (signal transducer and activator of transcription 1)
- STAT3 (signal transducer and activator of transcription 3)
- TERF1 (telomeric repeat binding factor 1)
- TERF2 (telomeric repeat binding factor 2)
- TK1 (thymidine kinase 1)
- VCP (valosin containing protein)
- YWHAB (tyrosine 3-monooxygenase/tryptophan 5-monooxygenase activation protein beta)
- YWHAE (tyrosine 3-monooxygenase/tryptophan 5-monooxygenase activation protein epsilon)
- YWHAG (tyrosine 3-monooxygenase/tryptophan 5-monooxygenase activation protein gamma)
- YWHAH (tyrosine 3-monooxygenase/tryptophan 5-monooxygenase activation protein eta)
- YWHAQ (tyrosine 3-monooxygenase/tryptophan 5-monooxygenase activation protein theta)
- YWHAZ (tyrosine 3-monooxygenase/tryptophan 5-monooxygenase activation protein zeta)

Gene set: Human rhinovirus B4 2C (P2-C)
